adult anterior Malpighian tubule
Drosophila melanogaster, Alliance of Genome Resources curated wild-type expression

Malpighian tubule attached to the right hand side of the adult alimentary canal and lying in an anterior orientation (Wessing and Eichelberg, 1978).

Identifier: FBbt:00005727
Parent terms: is a adult Malpighian tubule; is a anterior Malpighian tubule

Genes expressed here (3):
- Best2 (Bestrophin 2): (adult stage, RNA in situ) PMID:22496733
- CG14963 (uncharacterized protein): (adult stage, RNA in situ) PMID:22496733
- dsx (doublesex): (adult stage, RNA in situ) PMID:22496733
